Signature: EmbryonicStemCell_Soh07_224genes_B
Species: Homo sapiens
Database: GeneSigDB
Description: Supplementary Table 4. List of growth factors expressed in MEF  human fibroblast and hESCs sorted based on descending order of signal intensity in MEF (Illumina platform). Only genes with median signal intensities >10 in MEF were retained in this list; Human Growth Factors / Ligands
Tissue: Embryonic Stem Cell
Study organism: Human
Platform: Illumina HumanWG 6 V2
Source paper: PMID 17823238, TableS4b1

Genes (224):
AC005522.1, AC011498.1, ACKR2, AGGF1, AMH, ANGPT1, ANGPT2, ANGPT4, ANGPTL1, ANGPTL2, ANGPTL4, ANGPTL6, APOE, ARTN, ATRN, BDNF, BMP1, BMP10, BMP2, BMP3, BMP4, BMP7, BTC, CCL11, CCL13,
CCL17, CCL19, CCL22, CCL25, CCL27, CCL28, CCL4, CCL5, CCL7, CCN2, CD70, CEACAM21, CKLF, CLEC11A, CMTM2, CMTM3, CMTM4, CMTM6, CMTM7, CMTM8, CNMD, CNTF, CSF1, CSF2, CTF1,
CX3CL1, CXCL11, CXCL12, CXCL13, CXCL14, CXCL16, CXCL5, CXCL6, CXCL9, DLK1, DLL1, DLL3, DNER, EDF1, EDN1, EDN2, EFEMP1, EFEMP2, EFNB1, EGF, EMP1, EREG, ESM1, FASLG, FBRS,
FGF10, FGF13, FGF16, FGF18, FGF19, FGF2, FGF22, FGF23, FGF3, FGF5, FGF9, FLT3LG, FSHB, FST, FSTL1, FSTL3, GAS6, GAS7, GDF10, GDF15, GDF3, GDF5, GDF6, GDF7, GDF9,
GDNF, GFER, GFI1, GHITM, GIP, GREM1, GREM2, GRN, HBEGF, HDGF, HGF, IFI35, IFNK, IGF1, IGF2BP1, IGF2BP2, IGF2BP3, IGFBP2, IGFBP3, IGFBP4, IGFBP5, IGFBP6, IGFBP7, IL11, IL12A,
IL12B, IL13, IL15, IL17A, IL17D, IL18, IL1B, IL24, IL36B, IL36G, IL4, IL5, IL6, IL7, INHBA, INS, INSL5, INSL6, ITGA10, ITGA11, ITGAE, ITGAL, ITGB1, JAG1, JAG2,
KITLG, LAMA2, LAMA3, LAMA4, LAMA5, LAMB1, LAMB2, LAMC3, LECT2, LEFTY1, LEFTY2, LIF, MDK, MFGE8, NDP, NELL2, NENF, NEO1, NGF, NMB, NPPC, NRG1, NRG3, NRTN, NTN3,
NTNG1, NTS, NUDT6, OGN, PDGFA, PDGFC, PDGFD, PLAT, POMC, PPBP, PTH, PTN, PXN, RHBDF1, SDF2, SPP1, SPRY2, SST, TAC3, TFF1, TGFA, TGFB1, TGFB2, TGFB3, TGFBI,
THBS1, THBS2, TMEFF1, TNC, TNFSF11, TNFSF13B, TNFSF18, TNFSF4, TRH, TYMP, VEGFA, VEGFB, VEGFC, VEGFD, VIP, WNT10B, WNT2, WNT2B, WNT3, WNT5A, WNT5B, WNT8B, WNT9A, XCL1
